# RNA polymerase I preinitiation complex assembly

Organism: Homo sapiens
Source: miEAA, miRPathDB GO Biological process mature

microRNAs (1):
- hsa-miR-342-5p
